Organism: Homo sapiens
Source: Enrichr library Rummagene transcription factors
Set type: gene sets mined from supplementary tables of open-access papers
Resource: https://rummagene.com/

Genes (39):
GIMAP6, NECAP2, STK10, CNDP2, AKIRIN2, ITM2B, HNRNPCL2, HNRNPC, PPIF, B4GALT3, GTF2E2, GGACT, OSTF1, TBC1D9, SUFU, BANP, GRAMD1A, MRPL44, DHTKD1, SIRAL1, ARMH3, MLKL, ADA, ACAA1, ARAP1,
DNAJC15, TSPAN14, SLC9A1, GSC, SMAP2, CHFR, DGKZ, MIER2, HNRNPCL1, IFNAR1, HNRNPCL4, XPNPEP1, ZNF706, GNAI2

Gene set: PMC10202654-mmc3.xlsx-Sarcoma markers-LIPO HMGA2
Study: PMC10202654
